MP_INCREASED_CIRCULATING_TOTAL_PROTEIN_LEVEL
Mus musculus, MSigDB 2026.2.Mm, Mammalian Phenotype Ontology

total circulating protein level above the normal range

Exact source: MP:0005568

Members (106):
- Abcd3 (ATP-binding cassette, sub-family D member 3)
- Acvr1 (activin A receptor, type 1)
- Agpat2 (1-acylglycerol-3-phosphate O-acyltransferase 2)
- Aim2 (absent in melanoma 2)
- Ajap1 (adherens junction associated protein 1)
- Akr1b8 (aldo-keto reductase family 1, member B8)
- Ap5m1 (adaptor-related protein complex 5, mu 1 subunit)
- Aqp1 (aquaporin 1)
- Aqp3 (aquaporin 3)
- Arhgef2 (Rho/Rac guanine nucleotide exchange factor 2)
- Arhgef4 (Rho guanine nucleotide exchange factor 4)
- Arpc1b (actin related protein 2/3 complex, subunit 1B)
- Atg7 (autophagy related 7)
- Avp (arginine vasopressin)
- Bcl2l15 (BCLl2-like 15)
- Bscl2 (BSCL2 lipid droplet biogenesis associated, seipin)
- C1qc (complement component 1, q subcomponent, C chain)
- Casq1 (calsequestrin 1)
- Ccdc18 (coiled-coil domain containing 18)
- Cd276 (CD276 antigen)
- Cdh4 (cadherin 4)
- Cep135 (centrosomal protein 135)
- Cldnd2 (claudin domain containing 2)
- Cmah (cytidine monophospho-N-acetylneuraminic acid hydroxylase)
- Cog6 (component of oligomeric golgi complex 6)
- Cpb1 (carboxypeptidase B1)
- Cplx4 (complexin 4)
- Cxcr2 (C-X-C motif chemokine receptor 2)
- Cyp39a1 (cytochrome P450, family 39, subfamily a, polypeptide 1)
- Dbil5 (diazepam binding inhibitor-like 5)
- Dcaf7 (DDB1 and CUL4 associated factor 7)
- Dcun1d5 (defective in cullin neddylation 1 domain containing 5)
- Ddx6 (DEAD-box helicase 6)
- Dmd (dystrophin, muscular dystrophy)
- Dnaaf2 (dynein, axonemal assembly factor 2)
- Dnah5 (dynein, axonemal, heavy chain 5)
- Dnajc30 (DnaJ heat shock protein family (Hsp40) member C30)
- Dpm2 (dolichyl-phosphate mannosyltransferase subunit 2, regulatory)
- Dsg1c (desmoglein 1 gamma)
- Duox2 (dual oxidase 2)
- Duoxa2 (dual oxidase maturation factor 2)
- Dyrk1b (dual-specificity tyrosine phosphorylation regulated kinase 1b)
- Eftud2 (elongation factor Tu GTP binding domain containing 2)
- Entr1 (endosome associated trafficking regulator 1)
- Fam163a (family with sequence similarity 163, member A)
- Fam221a (family with sequence similarity 221, member A)
- Fam53a (family with sequence similarity 53, member A)
- Fas (Fas cell surface death receptor)
- Fgf2 (fibroblast growth factor 2)
- Fgf20 (fibroblast growth factor 20)
- Fndc7 (fibronectin type III domain containing 7)
- Gdf11 (growth differentiation factor 11)
- Gemin4 (gem nuclear organelle associated protein 4)
- Gse1 (genetic suppressor element 1, coiled-coil protein)
- Gys2 (glycogen synthase 2)
- Hbs1l (Hbs1-like (S. cerevisiae))
- Hs3st3a1 (heparan sulfate (glucosamine) 3-O-sulfotransferase 3A1)
- Ift43 (intraflagellar transport 43)
- Irf8 (interferon regulatory factor 8)
- Itch (itchy, E3 ubiquitin protein ligase)
- Itsn1 (intersectin 1 (SH3 domain protein 1A))
- Kcnh6 (potassium voltage-gated channel, subfamily H (eag-related), member 6)
- Kctd1 (potassium channel tetramerisation domain containing 1)
- Kif5c (kinesin family member 5C)
- Kptn (kaptin)
- Lepr (leptin receptor)
- Lratd2 (LRAT domain containing 2)
- Lrba (LPS-responsive beige-like anchor)
- Lsm8 (LSM8 homolog, U6 small nuclear RNA associated)
- Ltk (leukocyte tyrosine kinase)
- Mcidas (multiciliate differentiation and DNA synthesis associated cell cycle protein)
- Myof (myoferlin)
- Nrxn2 (neurexin II)
- Ntf5 (neurotrophin 5)
- Or9g4 (olfactory receptor family 9 subfamily G member 4)
- Pax4 (paired box 4)
- Pcnx2 (pecanex homolog 2)
- Pitpnc1 (phosphatidylinositol transfer protein, cytoplasmic 1)
- Plxnc1 (plexin C1)
- Ppbp (pro-platelet basic protein)
- Prps1 (phosphoribosyl pyrophosphate synthetase 1)
- Prss21 (serine protease 21)
- Pstpip1 (proline-serine-threonine phosphatase-interacting protein 1)
- Qsox2 (quiescin Q6 sulfhydryl oxidase 2)
- Rab5c (RAB5C, member RAS oncogene family)
- Rhag (Rh associated glycoprotein)
- Rnf4 (ring finger protein 4)
- Romo1 (reactive oxygen species modulator 1)
- Scamp2 (secretory carrier membrane protein 2)
- Serpina1f (serine (or cysteine) peptidase inhibitor, clade A, member 1F)
- Sirt4 (sirtuin 4)
- Skic2 (SKI2 subunit of superkiller complex)
- Sla2 (Src-like-adaptor 2)
- Slc12a1 (solute carrier family 12, member 1)
- Slc47a1 (solute carrier family 47, member 1)
- Slco1b2 (solute carrier organic anion transporter family, member 1b2)
- Stag3 (STAG3 cohesin complex component)
- Syt17 (synaptotagmin XVII)
- Tm9sf4 (transmembrane 9 superfamily member 4)
- Tmem60 (transmembrane protein 60)
- Tmprss2 (transmembrane protease, serine 2)
- Usp53 (ubiquitin specific peptidase 53)
- Vps37b (vacuolar protein sorting 37B)
- Wdr53 (WD repeat domain 53)
- Zc3h8 (zinc finger CCCH type containing 8)
- Zfp579 (zinc finger protein 579)
